Organism: Saccharomyces cerevisiae S288C
Source: Saccharomyces Genome Database phenotype annotations

Genes whose perturbation gives this phenotype (4):
- ATG23 (Atg23p): null, classical genetics PMID:14504273
- ATG19 (Atg19p): null, classical genetics PMID:11430817
- ATG26 (sterol 3-beta-glucosyltransferase): null, classical genetics PMID:17012830
- HOG1 (mitogen-activated protein kinase HOG1): null, classical genetics, nitrogen starvation in presence of glucose PMID:21576396

Phenotype: pexophagy: normal
A form of autophagy selective for peroxisomes that occurs in response to starvation, damage or as a homeostatic mechanism to regulate the levels of this organelle. Pexophagy can be further subdivided into micropexophagy, the engulfment of a cluster of peroxisomes at the vacuole surface and macropexophagy, the sequestration of individual peroxisomes by a double-membrane vesicle, followed by fusion with the vacuole.
